Set: Hereditary sensory and autonomic neuropathy 3
Species: Homo sapiens
Database: Enrichr library Rare Diseases GeneRIF ARCHS4 Predictions
Set type: genes associated with a disease
Resource: https://www.ncbi.nlm.nih.gov/gene/about-generif

Genes (200):
TIGD1, SGCB, CPQ, KCNC4, ZNF451, LPGAT1, LIMCH1, NCAM1, SYNJ2BP, CFL2, MYORG, TMEM176B, HERC1, NUDT3, UBR3, KIDINS220, CDC42BPA, GRIA2, TMEM33, DNAAF9, NXNL2, RAB3C, CHGB, N4BP2L2, LILRA6,
RALGAPA1, PADI4, ELL2, AP000769.1, DPYSL2, RP11-460G11.2, NBEA, ATP6V0A1, DYSF, ACSM2A, LIN7C, TMEM176A, KIF1B, FAXC, SORBS2, UNC80, ANK2, CEP350, INTU, PPP1CB, ARHGEF12, FGF13, TULP4, PPP1R9A, INA,
BLTP1, FRYL, ZYG11B, QPCT, POU5F2, ENPP2, CPLANE1, KANSL1L, CYP3A5, APC, TSC1, CSRNP3, GSTA4, ACOX1, RAB3B, SERINC1, PJA2, MEGF9, PTEN, MAGI2, VNN1, PKIA, RP11-568K15.1, NDUFS1, ABCA5,
FRY, BACE1, OPTN, ARHGAP21, CEP170, GC, CADPS, MAOB, SHTN1, TTC3, MBD5, GCG, SAR1B, MORF4L1, PDE4DIP, WSB2, CH17-472G23.4, KATNAL1, MINDY1, ETFDH, LCOR, MTMR7, PAM, CD99L2, KIF13A,
PHKG1, MLIP, KIAA0232, RP11-453N18.1, MAP2, PLEKHA1, AP002962.1, CPE, SEC22B, PPM1A, KCNV1, DYNAP, THUMPD1, FOLR3, PDS5B, SCN3B, SLC30A8, GAD2, CACNA2D1, RSPRY1, TMOD2, CPN2, SCG3, SLC38A4, SCGB2A1,
GRIA3, KALRN, HTN1, EPG5, RUFY3, CLEC4E, S100A8, RTN1, BEX1, PCLO, FNIP1, INO80D, ARFGEF3, DUSP3, CLASP2, EDIL3, RCAN2, SPATA6L, PCSK2, ATP6V1A, PARM1, PAK3, RIMBP2, TM4SF4, PPP2R3A,
WDFY3, TMEM236, RPAP2, LCLAT1, CYSTM1, TMOD1, MAP1B, FER, RUNX1T1, PHTF2, TUSC3, CNTN1, FRK, AKAP6, CPEB4, RTN4, ASXL3, PGBD2, NAA20, RFX6, SOS2, ATP6V1D, WNK3, KIF21A, TSPAN7,
S100A9, A1CF, NRXN1, SCG5, MCEMP1, SLC25A4, F10, ZDHHC15, GLRB, SSX2IP, PCDH17, LRRC2, TTLL7, TUBA1A, SERPINA10, NLRP12, CYP4F3, BMERB1, REV3L, SRD5A1, NFASC, RGS4, RIN2, FNBP1L, NAPG
